# dopamine receptor signaling pathway (GO:0007212)

Organism: Caenorhabditis elegans
Source: WormEnrichr library GO Biological Process GeneRIF
Set type: genes linked to the term through PubMed papers that mention both

Genes (21):
daf-16, daf-2, djr-1.2, dop-1, dop-2, dop-3, eat-16, eri-1, grk-2, hlh-17, ida-1, lgc-55, nca-2, nlp-12, npr-1, npr-2, prmt-5, rsbp-1, swip-10, trp-4, unc-7
